# craniofacial suture morphogenesis (GO:0097094)

Organism: Homo sapiens
Source: miEAA, GO Annotations indirect mature

microRNAs (59):
- hsa-miR-195-5p
- hsa-miR-6838-5p
- hsa-miR-548x-5p
- hsa-miR-15a-5p
- hsa-miR-5571-3p
- hsa-miR-6771-3p
- hsa-miR-18a-5p
- hsa-miR-424-5p
- hsa-miR-597-3p
- hsa-miR-26b-5p
- hsa-miR-17-5p
- hsa-miR-527
- hsa-miR-4711-5p
- hsa-miR-200b-3p
- hsa-miR-122b-5p
- hsa-miR-1283
- hsa-miR-4276
- hsa-miR-9-3p
- hsa-miR-335-5p
- hsa-miR-4797-3p
- hsa-miR-518a-5p
- hsa-miR-497-5p
- hsa-miR-155-5p
- hsa-miR-7112-3p
- hsa-miR-367-3p
- hsa-miR-1250-3p
- hsa-miR-4678
- hsa-miR-548g-5p
- hsa-miR-3529-3p
- hsa-miR-215-5p
- hsa-miR-4468
- hsa-miR-186-3p
- hsa-miR-545-3p
- hsa-miR-138-1-3p
- hsa-miR-153-5p
- hsa-miR-4694-5p
- hsa-let-7i-5p
- hsa-miR-15b-5p
- hsa-miR-103a-3p
- hsa-miR-92b-3p
- hsa-miR-3152-3p
- hsa-miR-548p
- hsa-miR-7975
- hsa-miR-548aj-5p
- hsa-miR-192-5p
- hsa-miR-548aw
- hsa-miR-3618
- hsa-miR-4264
- hsa-miR-4761-5p
- hsa-miR-142-3p
- hsa-miR-548f-5p
- hsa-miR-484
- hsa-miR-193b-3p
- hsa-miR-16-5p
- hsa-miR-934
- hsa-miR-384
- hsa-miR-1468-3p
- hsa-miR-615-3p
- hsa-miR-5190
